Set: Transposition Of Great Arteries MP:0004110
Species: Mus musculus
Database: Enrichr library MGI Mammalian Phenotype Level 4 2024
Set type: genes associated with a phenotype
Resource: http://www.informatics.jax.org/

Genes (35):
Dnah5 Kat6a Gdf1 Lefty1 Anks6 Rere Nrp1 Tgfbr3 Luzp1 Patz1 Sh3pxd2a Tbc1d32 Ror2 Invs Mks1 Sinhcaf Acvr2b Brd2 Hspg2 H13 Mmp21 Foxj1 Dnaaf4 Lefty2 Mosmo
Sec24b Pnn Dvl2 Cfc1 Pitx2 Rpgrip1l Prickle1 Nodal Smad7 Megf8
